# GO0042866 pyruvate biosynthetic process

Organism: Homo sapiens
Source: miEAA, miRWalk GO mature

microRNAs (1):
hsa-miR-92a-3p
